Gene set: plasma kallikrein-kinin cascade
Species: Homo sapiens
Database: Harmonizome dataset GO Biological Process Annotations 2023
Description: A series of reactions that takes place outside the cell occurring in response to tissue damage and initiated within blood plasma by the action of activated Factor XII (Hageman Factor) on prekallikrein to convert it to plasma kallikrein, and the subsequent reaction of plasma kallikrein with high molecular weight kininogen. The ultimate product of the plasma kallikrein-kinin cascade is bradykinin, an agent known to induce smooth muscle contraction, vasoconstriction, and increased vascular permeability. (Gene Ontology, GO_0002353)
Link: http://amigo.geneontology.org/amigo/term/GO_0002353
Set type: biological process
Association: gene-biological process associations from curated gene annotations
Measurement: association by literature curation

Genes (2):
- F12 (coagulation factor XII)
- KLKB1 (kallikrein B1)
